GO term: anterior Malpighian tubule development
Species: Drosophila melanogaster
Database: Gene Ontology annotations
Description: The process whose specific outcome is the progression of the anterior Malpighian tubule over time, from its formation to the mature structure. The pair of anterior tubules arise from a dorsal region of the embryonic hindgut and projects forwards through the body cavity. A Malpighian tubule is a fine, thin-walled excretory tubule in insects which connects with the posterior part of the gut.
Identifier: GO:0061327
Parent terms: is a Malpighian tubule development
Aspect: biological process
Evidence codes: IMP mutant phenotype

Genes annotated directly (12):
- Doc1 (Dorsocross1): involved in, IMP PMID:17190812
- Doc2 (Dorsocross2): involved in, IMP PMID:17190812
- Doc3 (Dorsocross3): involved in, IMP PMID:17190812
- dpp (decapentaplegic): involved in, IMP PMID:17190812; IMP PMID:20708591
- mbc (myoblast city): involved in, IMP PMID:16169193
- Pvf1 (PDGF- and VEGF-related factor 1): involved in, IMP PMID:20708591
- Pvr (PDGF- and VEGF-receptor related): involved in, IMP PMID:20708591
- rols (rolling pebbles): involved in, IMP PMID:16169193
- SPARC (Secreted protein, acidic, cysteine-rich): involved in, IMP PMID:20708591
- tkv (thickveins): involved in, IMP PMID:17190812
- Ubx (Ultrabithorax): involved in, IMP PMID:20708591
- vkg (viking): involved in, IMP PMID:20708591
